microRNA set: Gstm1
Species: Mus musculus
Database: miEAA, miRTarBase mature

microRNAs (1):
- mmu-miR-96-5p
